Skin_Ghosh05_1gene
Homo sapiens, GeneSigDB

TABLE 1. Modulation of gene expression in NA8 monolayers in the presence or absence of collagen coating; Genes upregulated in 2D NA8 cultures in the presence of collagen (as compared to monolayer NA8 cells) NA8 cells were cultured in monolayers in the presence or absence of collagen coating for 3 days. Total cellular RNA was then extracted  reverse transcribed  and labeled as described in Materials and Methods prior to hybridization to oligonucleotide chips. Only genes displaying a greater than or equal to threefold up- or downregulation (fold change) in either culture conditions are reported. Statistical significance (P<0.05) refers to duplicate readings of data obtained from two distinct hybridization experiments.

Tissue: Skin
Study organism: Human
Platform: affy_U133A
Source paper: PMID 15744745, Table1a1

Genes (1):
- INHBA (inhibin subunit beta A)
